organelle inner membrane
Homo sapiens, Gene Ontology annotations

The inner, i.e. lumen-facing, lipid bilayer of an organelle envelope; usually highly selective to most ions and metabolites.

Identifier: GO:0019866
Parent terms: is a organelle membrane; part of organelle envelope
Child terms with annotated genes: nuclear inner membrane (56); mitochondrial inner membrane (521)
Aspect: cellular component
Further genes annotated only to more specific terms: 576
Evidence codes: IDA direct assay

Genes annotated directly (1):
- NEU4 (neuraminidase 4): located in, IDA PMID:14962670
